# protein phosphatase regulator activity

Organism: Bos taurus
Source: Gene Ontology annotations
Aspect: molecular function
Evidence codes: IBA biological aspect of ancestor; IEA electronic annotation; ISS sequence or structural similarity

Binds to and modulates the activity of a protein phosphatase.

Genes annotated directly (10):
- ARPP19 (cAMP regulated phosphoprotein 19): enables, ISS
- CNEP1R1 (CTD nuclear envelope phosphatase 1 regulatory subunit 1): enables, ISS; IEA
- ENSA (endosulfine alpha): enables, ISS
- PPP1R15A (protein phosphatase 1 regulatory subunit 15A): enables, IBA; IEA
- PPP1R15B (protein phosphatase 1 regulatory subunit 15B): enables, IBA; IEA
- PPP2R1A (protein phosphatase 2 scaffold subunit Aalpha): enables, ISS; IBA
- PPP2R2B (protein phosphatase 2 regulatory subunit Bbeta): enables, IEA; IBA
- PPP2R2C (protein phosphatase 2 regulatory subunit Bgamma): enables, IEA; IBA
- PPP4R2 (protein phosphatase 4 regulatory subunit 2): enables, IEA; IBA
- PPP6R2 (protein phosphatase 6 regulatory subunit 2): enables, IBA; IEA

Genes annotated directly: enables, IEA (19):
- A0A3Q1M8X6
- ANKRD28 (ankyrin repeat domain 28)
- CDCA2 (cell division cycle associated 2)
- E1B7I6
- G3X6P7
- LOC783497 (protein phosphatase 1 regulatory subunit 14C)
- PPP1R14B (protein phosphatase 1 regulatory inhibitor subunit 14B)
- PPP1R14C (protein phosphatase 1 regulatory inhibitor subunit 14C)
- PPP1R16B (protein phosphatase 1 regulatory subunit 16B)
- PPP1R3B (protein phosphatase 1 regulatory subunit 3B)
- PPP1R8 (protein phosphatase 1 regulatory subunit 8)
- PPP2R2A (protein phosphatase 2 regulatory subunit Balpha)
- PPP2R5A (protein phosphatase 2 regulatory subunit B'alpha)
- PPP2R5B (protein phosphatase 2 regulatory subunit B'beta)
- PPP2R5C (protein phosphatase 2 regulatory subunit B'gamma)
- PPP2R5D (protein phosphatase 2 regulatory subunit B'delta)
- PPP2R5E (protein phosphatase 2 regulatory subunit B'epsilon)
- PPP4R3A (protein phosphatase 4 regulatory subunit 3A)
- PPP4R3B (protein phosphatase 4 regulatory subunit 3B)

Genes annotated directly: enables, IBA (4):
PPP1R7, LOC132344360, WBP11, LOC100298789

Further genes annotated to more specific terms (43):
- PPP1R1A (protein phosphatase 1 regulatory inhibitor subunit 1A)
- PPP3R1 (protein phosphatase 3 regulatory subunit B, alpha)
- PPP1R2 (protein phosphatase 1 regulatory inhibitor subunit 2)
- B3GAT3 (beta-1,3-glucuronyltransferase 3)
- PPP3R2 (protein phosphatase 3 regulatory subunit B, beta)
- RCAN1 (regulator of calcineurin 1)
- PPP1R14D (protein phosphatase 1 regulatory inhibitor subunit 14D)
- CIP2A (cellular inhibitor of PP2A)
- PABIR2 (PABIR family member 2)
- PTPA (protein phosphatase 2 phosphatase activator)
- PHACTR2 (phosphatase and actin regulator 2)
- A0AAA9TT39
- PDPR (pyruvate dehydrogenase phosphatase regulatory subunit)
- AMBRA1 (autophagy and beclin 1 regulator 1)
- PTN (pleiotrophin)
- PHACTR4 (phosphatase and actin regulator 4)
- PHACTR1 (phosphatase and actin regulator 1)
- MGAT5 (alpha-1,6-mannosylglycoprotein 6-beta-N-acetylglucosaminyltransferase)
- A0AAA9RVQ9
- HSP90B1 (heat shock protein 90 beta family member 1)
- PPP4R4 (protein phosphatase 4 regulatory subunit 4)
- TIPRL (TOR signaling pathway regulator)
- PPP1R1C (protein phosphatase 1 regulatory inhibitor subunit 1C)
- PHACTR3 (phosphatase and actin regulator 3)
- LOC132343038
- VRK3 (VRK serine/threonine kinase 3)
- LMTK2 (lemur tyrosine kinase 2)
- PPP1R2C (PPP1R2C family member C)
- RCAN3 (RCAN family member 3)
- CALM2 (calmodulin 2)
- RCAN2 (regulator of calcineurin 2)
- DMPK (DM1 protein kinase)
- LOC112445950 (cAMP-regulated phosphoprotein 19)
- PPP1R14A (protein phosphatase 1 regulatory inhibitor subunit 14A)
- CRY2 (cryptochrome circadian regulator 2)
- TPRN (taperin)
- PPP1R16A (protein phosphatase 1 regulatory subunit 16A)
- IGFBP3 (insulin like growth factor binding protein 3)
- PPP1R17 (protein phosphatase 1 regulatory subunit 17)
- PPP1R26 (protein phosphatase 1 regulatory subunit 26)
- GNA12 (G protein subunit alpha 12)
- PPP1R1B (protein phosphatase 1 regulatory inhibitor subunit 1B)
- YWHAB (tyrosine 3-monooxygenase/tryptophan 5-monooxygenase activation protein beta)

Identifier: GO:0019888
Parent terms: is a phosphatase regulator activity
Child terms with annotated genes: protein phosphatase inhibitor activity (36); calcium-dependent protein serine/threonine phosphatase regulator activity (6); myosin phosphatase regulator activity (3); protein phosphatase activator activity (16)
